Organism: Homo sapiens
Source: ChEA3 tissue library, pancreas
Content: genes co-expressed with the factor in samples of this tissue

Co-expressed genes (300):
WDR75, USP39, PARPBP, DKC1, NDC80, RUVBL1, ATIC, RFC4, GMPS, KNSTRN, NPM1, CCT4, TRIP13, FBXO5, ERCC6L, NDC1, LIN9, HENMT1, RPF2, PCOLCE2, MSH2, TSR1, NOC3L, NOLC1, ACTL6A,
INTS13, CCT5, PPAT, CPSF3, C5orf34, RPA1, DHX33, IPO11, AIFM1, FIGNL1, DBF4, GEMIN5, CENPN, ECT2, FAM216A, TBCE, BUB1, MELK, CCNB1, ZMYM1, DEPDC1, ANP32E, FAM86JP, LYAR, FARSB,
SPDL1, SHCBP1, UTP15, HAT1, OIP5, NUP37, UTP14A, PPIA, SMS, DUXAP8, LYPLA1, NUP155, TFAM, CCT6A, CENPH, IMMT, RAN, POLE3, PRIM1, CDCA7, RAD54B, ADORA2B, BUB3, RUMY4, RUMY1,
CKAP2, MTFR2, PIMREG, PPIH, BIRC5, UTP18, PNO1, RFC3, AUNIP, ZWILCH, VPS26A, RGS20, TTK, TCP1, GLRX3, C1QBP, CYB5B, SUV39H2, CDC7, DSCC1, DTL, ZNF887P, PWP1, HSPD1, WDCP,
DDX47, UCK2, KPNA2, NKRF, MRPS35, BUB1B, MCM6, TOPBP1, TYMS, NEDD1, ZNF239, NUDCD1, PRIM2, MRPL37, NEK2, TWNK, CSTF2, CENPI, RMI1, NIP7, CIP2A, AURKA, BZW2, KIF23, MRPS27,
NUSAP1, POLR1B, CENPA, NEMP1, FBXO45, DDIAS, RP11-564D11.3, G2E3, DESI2, ORC3, TMEM81, LRPPRC, DLX1, HASPIN, CCNB2, NCAPG, AC083899.3, RAD18, ZC3HC1, ALG10, USP1, GLO1, CDCA8, CDC23, PDCD2L,
ZNF30, RHEBL1, CEP57L1, IARS2, MAD2L1, PMS2P10, SF3A3, KIF4A, NCBP2, KIF2C, SLC35G1, RPP40, ORC1, ZFP69B, CCT3, DLGAP5, CABYR, WDR12, RFC5, UTP4, CBX3, HYLS1, MCTS2, MND1, ZNF354A,
PAICS, MRPL15, RDM1, EIF3M, SLC35F2, BFSP1, ARHGAP11A, CCNA2, TAF4B, SCML2, DCLRE1B, CCT2, CCZ1, EBNA1BP2, CHCHD3, UCHL5, PCNA, PHB1, TAF5, NCAPG2, NIFK, PLK4, HEATR1, CCNE1, NUF2,
PDHX, CNOT9, AIMP2, RRM2, POLR1E, PTTG1, HJURP, NCAPH, AIRIM, MT1A, CKAP5, SEH1L, RUMY2, USP10, KIF18A, DCAF13, DNA2, ATP1B3, MIX23, SUPV3L1, GTF2E1, GLA, TTC27, RNF182, MARS2,
NOL11, YARS2, KIF14, CDC25C, C5orf22, GINS1, ZW10, CHEK2, LTV1, GNL3LP1, MYBL1, BCCIP, OTUD6B, SLC25A1P5, NOL10, GART, PAK2, NSUN2, MRPL3, PBK, DEPDC7, EXO1, CTNNAL1, SGO2, IPO7,
GLMN, DHFR, RFC2, POLR2D, EIF3I, STIL, CEP55, COQ2, NLN, NOP58, PRAME, ANLN, EIF2S1, UMPS, DSN1, ALG6, KIF20A, RAD51, ERLIN1, ERI2, RPE, GEMIN4, BRIX1, RP11-381E24.1, KPNA4,
URB2, PMS2P7, PUS7, TIMM8A, DAP3, FAM81A, MB21D2, HSF2BP, WDR53, SYNCRIP, GBX2, ALKBH8, OLA1, STOML2, UBE2T, GTF2H1, UPK1A, RYK, NUP88, CCNE2, CHCHD4, RAET1K, RAD51AP1, ALG8, RACGAP1

Transcription factor: PRMT3 (protein arginine methyltransferase 3)
